# calcium ion sensor activity

Organism: Xenopus tropicalis
Source: Gene Ontology annotations
Aspect: molecular function
Evidence codes: IBA biological aspect of ancestor; IEA electronic annotation; ISS sequence or structural similarity

Binding to and responding, e.g. by conformational change, to changes in the cellular level of calcium ions (Ca2+).

Genes annotated directly (1):
- micu1 (mitochondrial calcium uptake 1): enables, ISS; IEA

Genes annotated directly: enables, IBA (19):
- efhb (EF-hand domain family member B)
- efhd1 (EF-hand domain family member D1)
- LOC100496796 (synaptotagmin-4)
- LOC100497338 (synaptotagmin-1)
- syt1 (synaptotagmin 1)
- syt10 (synaptotagmin 10)
- syt11 (synaptotagmin 11)
- syt12 (synaptotagmin 12)
- syt13 (synaptotagmin 13)
- syt15 (synaptotagmin 15)
- syt17 (synaptotagmin 17)
- syt2 (synaptotagmin 2)
- syt3 (synaptotagmin 3)
- syt4 (synaptotagmin 4)
- syt5 (synaptotagmin 5)
- syt6 (synaptotagmin 6)
- syt7 (synaptotagmin 7)
- syt8 (synaptotagmin 8)
- syt9 (synaptotagmin 9)

Identifier: GO:0061891
Parent terms: is a metal ion sensor activity
